# mTOR signaling pathway

Organism: Homo sapiens
Source: Enrichr library BioPlanet 2019
Set type: genes taking part in a curated pathway
Resource: https://tripod.nih.gov/bioplanet/

Genes (113):
CCNE1, NRAS, DEPTOR, INS, RRAGA, RHEB, RPS6KB2, PIK3R3, MAPKAP1, MLST8, RAC1, EIF4E1B, RPS6KA6, PTEN, PPARGC1A, EIF4G1, RHOA, EIF4E, EIF4A1, YWHAH, PRKAA1, EIF4G3, POLDIP3, RPTOR, TSC1,
MAPK1, FKBP1A, CYCS, ULK1, VEGFC, PRKAA2, RAF1, KRAS, STRADA, CLIP1, PIK3CA, YWHAG, PIK3CB, YWHAQ, CAB39L, PDK2, PPP2CA, PML, TSC2, RB1CC1, VEGFD, HIF1A, MKNK1, YWHAE, YWHAZ,
DDIT4, EIF4B, AKT3, PIK3R1, SFN, IKBKB, PIK3CD, PIK3R5, CAB39, MAP2K2, SGK1, BRAF, SSPOP, PPP2R5D, AKT2, SREBF1, RRAGD, RPS6, IGF1, MAP2K1, PRR5, STK11, ULK2, RRAGB, EIF4EBP1,
PDPK1, PRKCA, RRN3, IRS1, RPS6KA3, VEGFB, EIF4A2, PGF, RPS6KB1, PXN, GH1, MTOR, EIF3A, AKT1, YWHAB, AKT1S1, PIK3CG, RICTOR, MAPK3, BNIP3, RPS6KA2, ATG13, VEGFA, PLD1, EIF4E2,
PLD2, PIK3R2, FBXW11, ULK3, YY1, EEF2K, EEF2, PDCD4, RRAGC, HRAS, EIF4G2, CDK2, RPS6KA1
